positive regulation of neurotrophin TRK receptor signaling pathway
Rattus norvegicus, Gene Ontology annotations

Any process that activates or increases the frequency, rate or extent of the neurotrophin TRK receptor signaling pathway.

Identifier: GO:0051388
Synonyms: positive regulation of nerve growth factor receptor signalling pathway; positive regulation of NGF receptor signaling pathway; positive regulation of NGF receptor signalling pathway; up regulation of nerve growth factor receptor signaling pathway; up-regulation of nerve growth factor receptor signaling pathway; upregulation of nerve growth factor receptor signaling pathway
Parent terms: is a positive regulation of signal transduction; is a regulation of neurotrophin TRK receptor signaling pathway
Regulates: positively regulates neurotrophin TRK receptor signaling pathway
Aspect: biological process
Evidence codes: IDA direct assay; IEA electronic annotation; IMP mutant phenotype; ISO sequence orthology

Genes annotated directly (7):
- Tmem108 (transmembrane protein 108): involved in, IEA; ISO
- Cyfip1 (cytoplasmic FMR1 interacting protein 1): involved in, ISO
- Sh3glb1 (SH3 domain -containing GRB2-like endophilin B1): involved in, IMP PMID:18768694
- Cyfip2 (cytoplasmic FMR1 interacting protein 2): involved in, IEA; ISO
- Ppp2r5b (protein phosphatase 2, regulatory subunit B', beta): acts upstream of or within, IMP PMID:19029245
- Ngf (nerve growth factor): acts upstream of or within, IDA PMID:19029245
- Wasf1 (WASP family member 1): involved in, IEA; ISO
